# iodide peroxidase activity

Organism: Mus musculus
Source: Gene Ontology annotations
Aspect: molecular function
Evidence codes: IBA biological aspect of ancestor; IEA electronic annotation

Catalysis of the reactions: (1) 2 iodide + H2O2 + 2 H+ = diiodine + 2 H2O; (2) [thyroglobulin]-L-tyrosine + iodide + H2O2 + H+ = [thyroglobulin]-3-iodo-L-tyrosine + 2 H2O; (3) [thyroglobulin]-3-iodo-L-tyrosine + iodide + H2O2 + H+ = [thyroglobulin]-3,5-diiodo-L-tyrosine + 2 H2O; (4) 2 [thyroglobulin]-3,5-diiodo-L-tyrosine + H2O2 = [thyroglobulin]-L-thyroxine + [thyroglobulin]-dehydroalanine + 2 H2O; (5) [thyroglobulin]-3-iodo-L-tyrosine + [thyroglobulin]-3,5-diiodo-L-tyrosine + H2O2 = [thyroglobulin]-3,3',5-triiodo-L-thyronine + [thyroglobulin]-dehydroalanine + 2 H2O.

Genes annotated directly (1):
- Tpo (thyroid peroxidase): enables, IEA; IBA

Identifier: GO:0004447
Parent terms: is a haloperoxidase activity
